aspartate kinase activity
Escherichia coli K-12, Gene Ontology annotations

Catalysis of the reaction: L-aspartate + ATP = 4-phospho-L-aspartate + ADP + H+.

Identifier: GO:0004072
Parent terms: is a phosphotransferase activity, carboxyl group as acceptor; is a amino acid kinase activity
Aspect: molecular function
Evidence codes: IBA biological aspect of ancestor; IDA direct assay; IEA electronic annotation; ISS sequence or structural similarity

Genes annotated directly (3):
- thrA (fused aspartate kinase/homoserine dehydrogenase 1): enables, IDA PMID:11368768; IEA; ISS; IBA
- metL (fused aspartate kinase/homoserine dehydrogenase 2): enables, IDA PMID:4889171; IEA; ISS; IBA
- lysC (aspartate kinase III): enables, IDA PMID:14623187; IDA PMID:6249791; IEA; IBA
